Organism: Nakaseomyces glabratus CBS 138
Source: Gene Ontology annotations
Aspect: molecular function
Evidence codes: IEA electronic annotation

Genes annotated directly (2):
- CAGL0A04433g: enables, IEA
- CAGL0C04873g: enables, IEA

Further genes annotated to more specific terms (3):
- CAGL0C03850g
- TSA1 (thioredoxin peroxidase TSA1)
- GPX2 (glutathione peroxidase GPX2)

GO term: peroxiredoxin activity
Catalysis of the reaction: [protein]-dithol + ROOH = [protein]-disulfide + H2O + ROH.
Identifier: GO:0051920
Synonyms: PRDX activity; Prx activity
Parent terms: is a peroxidase activity
Child terms with annotated genes: thioredoxin-dependent peroxiredoxin activity (3)
